E2F4
Homo sapiens, miEAA, miRTarBase mature

microRNAs (33):
- hsa-miR-1252-5p
- hsa-miR-6752-5p
- hsa-miR-6797-5p
- hsa-miR-4723-5p
- hsa-miR-7110-5p
- hsa-miR-5698
- hsa-miR-377-5p
- hsa-miR-4665-5p
- hsa-miR-4795-5p
- hsa-miR-124-3p
- hsa-miR-197-3p
- hsa-miR-615-3p
- hsa-miR-608
- hsa-miR-6756-5p
- hsa-miR-4472
- hsa-miR-1249-5p
- hsa-miR-4651
- hsa-miR-6798-5p
- hsa-miR-6732-5p
- hsa-miR-6515-5p
- hsa-miR-6766-5p
- hsa-miR-98-5p
- hsa-miR-6870-5p
- hsa-miR-4525
- hsa-miR-1178-5p
- hsa-miR-23b-3p
- hsa-miR-1275
- hsa-miR-7111-5p
- hsa-miR-625-5p
- hsa-miR-6842-5p
- hsa-miR-92a-2-5p
- hsa-miR-4447
- hsa-miR-5010-5p
